# Positive Regulation of Gene Expression, Epigenetic (GO:0141137)

Organism: Homo sapiens
Source: Enrichr library GO Biological Process 2026
Set type: genes annotated to a Gene Ontology biological process
Resource: http://www.geneontology.org/

Genes (46):
- ALKBH1 (alkB homolog 1, histone H2A dioxygenase)
- ALKBH4 (alkB homolog 4, lysine demethylase)
- APP (amyloid beta precursor protein)
- ARID1A (AT-rich interaction domain 1A)
- ARID1B (AT-rich interaction domain 1B)
- ARID5B (AT-rich interaction domain 5B)
- ASH2L (ASH2 like, histone lysine methyltransferase complex subunit)
- ATAD2 (ATPase family AAA domain containing 2)
- ATAD2B (ATPase family AAA domain containing 2B)
- ATF2 (activating transcription factor 2)
- BRD7 (bromodomain containing 7)
- CTCFL (CCCTC-binding factor like)
- DPY30 (dpy-30 histone methyltransferase complex regulatory subunit)
- EP300 (EP300 lysine acetyltransferase)
- FAM47E (family with sequence similarity 47 member E)
- GLYR1 (glyoxylate reductase 1 homolog)
- HEMK2 (HemK methyltransferase 2, ETF1 glutamine and histone H4 lysine)
- KAT2B (lysine acetyltransferase 2B)
- KAT7 (lysine acetyltransferase 7)
- KAT8 (lysine acetyltransferase 8)
- KDM1B (lysine demethylase 1B)
- KDM5A (lysine demethylase 5A)
- KMT2A (lysine methyltransferase 2A)
- MACROH2A1 (macroH2A.1 histone)
- MEN1 (menin 1)
- MYOCD (myocardin)
- NOC2L (NOC2 like nucleolar associated transcriptional repressor)
- PADI2 (peptidyl arginine deiminase 2)
- PHF2 (PHD finger protein 2)
- PRMT3 (protein arginine methyltransferase 3)
- RBBP5 (RB binding protein 5, histone lysine methyltransferase complex subunit)
- RBM14 (RNA binding motif protein 14)
- SGF29 (SAGA complex associated factor 29)
- SIRT7 (sirtuin 7)
- SMARCA4 (SWI/SNF related BAF chromatin remodeling complex subunit ATPase 4)
- SMARCB1 (SWI/SNF related BAF chromatin remodeling complex subunit B1)
- SMARCD1 (SWI/SNF related BAF chromatin remodeling complex subunit D1)
- SPHK2 (sphingosine kinase 2)
- SPI1 (Spi-1 proto-oncogene)
- TDG (thymine DNA glycosylase)
- TP53 (tumor protein p53)
- TRMT112 (tRNA methyltransferase activator subunit 11-2)
- USP21 (ubiquitin specific peptidase 21)
- VPS72 (vacuolar protein sorting 72 homolog)
- WBP2 (WW domain binding protein 2)
- WDR5 (WD repeat domain 5)
